Organism: Homo sapiens
Source: miEAA, GO Annotations indirect mature

microRNAs (110):
hsa-let-7b-5p hsa-miR-101-3p hsa-miR-103a-3p hsa-miR-105-5p hsa-miR-10a-5p hsa-miR-10b-5p hsa-miR-122-5p hsa-miR-1227-3p hsa-miR-125b-5p hsa-miR-128-3p hsa-miR-138-1-3p hsa-miR-155-5p hsa-miR-16-5p hsa-miR-181a-5p hsa-miR-181b-5p hsa-miR-181c-5p hsa-miR-181d-5p hsa-miR-182-5p hsa-miR-1827 hsa-miR-1910-3p hsa-miR-196a-3p hsa-miR-2467-3p hsa-miR-25-3p hsa-miR-26b-5p hsa-miR-27a-3p
hsa-miR-27b-3p hsa-miR-3160-5p hsa-miR-3190-5p hsa-miR-3200-3p hsa-miR-329-3p hsa-miR-335-5p hsa-miR-339-5p hsa-miR-340-3p hsa-miR-3612 hsa-miR-3613-3p hsa-miR-362-3p hsa-miR-3622a-3p hsa-miR-3622b-3p hsa-miR-3675-3p hsa-miR-369-3p hsa-miR-374c-5p hsa-miR-375-3p hsa-miR-377-3p hsa-miR-377-5p hsa-miR-3926 hsa-miR-3929 hsa-miR-4252 hsa-miR-4257 hsa-miR-4262 hsa-miR-4280
hsa-miR-4421 hsa-miR-4478 hsa-miR-452-5p hsa-miR-4537 hsa-miR-455-3p hsa-miR-4649-3p hsa-miR-4676-3p hsa-miR-4684-5p hsa-miR-4695-5p hsa-miR-4722-5p hsa-miR-4768-3p hsa-miR-4786-5p hsa-miR-4793-3p hsa-miR-485-5p hsa-miR-5007-3p hsa-miR-508-5p hsa-miR-510-5p hsa-miR-548s hsa-miR-564 hsa-miR-5690 hsa-miR-5694 hsa-miR-5699-3p hsa-miR-582-5p hsa-miR-593-3p hsa-miR-6086
hsa-miR-615-3p hsa-miR-6499-3p hsa-miR-650 hsa-miR-6504-3p hsa-miR-6511a-5p hsa-miR-6512-3p hsa-miR-6516-5p hsa-miR-655-3p hsa-miR-658 hsa-miR-665 hsa-miR-6720-3p hsa-miR-6720-5p hsa-miR-6732-3p hsa-miR-6746-5p hsa-miR-676-5p hsa-miR-6765-3p hsa-miR-6771-3p hsa-miR-6771-5p hsa-miR-6807-5p hsa-miR-6808-5p hsa-miR-6818-3p hsa-miR-6827-3p hsa-miR-6849-3p hsa-miR-6884-5p hsa-miR-6893-5p
hsa-miR-6895-3p hsa-miR-7-5p hsa-miR-7160-5p hsa-miR-766-3p hsa-miR-7703 hsa-miR-7977 hsa-miR-891a-3p hsa-miR-892c-3p hsa-miR-92b-3p hsa-miR-940

microRNA set: pyruvate dehydrogenase (acetyl-transferring) kinase activity (GO:0004740)
